Organism: Mus musculus
Source: miEAA, GO Annotations indirect mature

microRNAs (46):
- mmu-let-7b-5p
- mmu-miR-124-3p
- mmu-miR-124-5p
- mmu-miR-126a-5p
- mmu-miR-134-5p
- mmu-miR-137-3p
- mmu-miR-138-5p
- mmu-miR-149-5p
- mmu-miR-153-3p
- mmu-miR-17-5p
- mmu-miR-185-5p
- mmu-miR-1912-3p
- mmu-miR-200a-3p
- mmu-miR-200c-3p
- mmu-miR-203-5p
- mmu-miR-20a-5p
- mmu-miR-210-3p
- mmu-miR-219a-5p
- mmu-miR-21a-5p
- mmu-miR-223-3p
- mmu-miR-26a-5p
- mmu-miR-297a-5p
- mmu-miR-29b-3p
- mmu-miR-3072-3p
- mmu-miR-324-3p
- mmu-miR-329-3p
- mmu-miR-340-5p
- mmu-miR-344d-3p
- mmu-miR-344e-3p
- mmu-miR-34b-5p
- mmu-miR-362-3p
- mmu-miR-362-5p
- mmu-miR-363-3p
- mmu-miR-410-3p
- mmu-miR-425-5p
- mmu-miR-434-3p
- mmu-miR-669a-3-3p
- mmu-miR-669a-3p
- mmu-miR-669o-3p
- mmu-miR-680
- mmu-miR-690
- mmu-miR-709
- mmu-miR-758-3p
- mmu-miR-7b-5p
- mmu-miR-9-5p
- mmu-miR-92a-3p

microRNA set: male genitalia development (GO:0030539)
